Unclassified kinases (KIN-U)
Drosophila melanogaster, FlyBase gene groups

Identifier: FBgg0001265
Parent terms: subgroup of Kinases (KIN)

Members (21):
CG12016 CG2201 CG2794 CG31751 CG6650 CG9886 CG9961 Dolk Dpck eas fbl Mvk P5CS Papss Pdxk Pgk Pmvk Ppat-Dpck Pstk Rfk Sps2
